Organism: Homo sapiens
Source: Human Phenotype Ontology gene annotations

Genes with this phenotype in their diseases (15):
- HCN1 (hyperpolarization activated cyclic nucleotide gated potassium channel 1): Genetic epilepsy with febrile seizure plus (ORPHA:36387, occasional)
- PLA2G6 (phospholipase A2 group VI): PLA2G6-related neurodegeneration, adult-onset (ORPHA:199351, frequent)
- ADGRV1 (adhesion G protein-coupled receptor V1): Genetic epilepsy with febrile seizure plus (ORPHA:36387, occasional)
- SCN2A (sodium voltage-gated channel alpha subunit 2): Genetic epilepsy with febrile seizure plus (ORPHA:36387, occasional)
- SCN9A (sodium voltage-gated channel alpha subunit 9): Genetic epilepsy with febrile seizure plus (ORPHA:36387, occasional)
- FGF13 (fibroblast growth factor 13): Genetic epilepsy with febrile seizure plus (ORPHA:36387, occasional)
- GABRG2 (gamma-aminobutyric acid type A receptor subunit gamma2): Genetic epilepsy with febrile seizure plus (ORPHA:36387, occasional)
- SCN1B (sodium voltage-gated channel beta subunit 1): Genetic epilepsy with febrile seizure plus (ORPHA:36387, occasional)
- STX1B (syntaxin 1B): Genetic epilepsy with febrile seizure plus (ORPHA:36387, occasional)
- TBP (TATA-box binding protein): Spinocerebellar ataxia type 17 (ORPHA:98759, frequent)
- SCN1A (sodium voltage-gated channel alpha subunit 1): Genetic epilepsy with febrile seizure plus (ORPHA:36387, occasional)
- GABRD (gamma-aminobutyric acid type A receptor subunit delta): Genetic epilepsy with febrile seizure plus (ORPHA:36387, occasional)
- SLC32A1 (solute carrier family 32 member 1): Genetic epilepsy with febrile seizure plus (ORPHA:36387, occasional)
- CPA6 (carboxypeptidase A6): Genetic epilepsy with febrile seizure plus (ORPHA:36387, occasional)
- PRRT2 (proline rich transmembrane protein 2): Genetic epilepsy with febrile seizure plus (ORPHA:36387, occasional)

Phenotype: Generalized cerebral atrophy/hypoplasia
Generalized atrophy or hypoplasia of the cerebrum.
Identifier: HP:0007058
Synonyms: Generalised cerebral atrophy/hypoplasia; Generalised cerebral degeneration/underdevelopment; Generalized cerebral degeneration/underdevelopment
Parent terms: is a Cerebral atrophy
